Organism: Caenorhabditis elegans
Source: WormEnrichr library GO Biological Process 2018
Set type: genes annotated to a Gene Ontology biological process

Genes (41):
- acr-10 (AcetylCholine Receptor)
- acr-11 (AcetylCholine Receptor)
- acr-12 (AcetylCholine Receptor)
- acr-14 (AcetylCholine Receptor)
- acr-2 (Acetylcholine receptor subunit beta-type acr-2)
- acr-3 (Acetylcholine receptor subunit beta-type acr-3)
- acr-5 (Acetylcholine receptor subunit alpha-type acr-5)
- acr-6 (AcetylCholine Receptor)
- acr-7 (Acetylcholine receptor subunit alpha-type acr-7)
- acr-8 (AcetylCholine Receptor)
- acr-9 (AcetylCholine Receptor)
- atx-3 (Ataxin-3 homolog)
- ccb-1 (Guanylate kinase/L-type calcium channel beta subunit domain-containing protein)
- ccb-2 (SH3 domain-containing protein)
- cdk-5 (Cyclin-dependent-like kinase 5)
- deg-3 (Acetylcholine receptor subunit alpha-type deg-3)
- des-2 (Acetylcholine receptor DES-2-like protein;Acetylcholine receptor subunit alpha-type des-2)
- glc-1 (Glutamate-gated chloride channel alpha)
- glc-2 (Glutamate-gated chloride channel subunit beta)
- glc-3 (Ig-like domain-containing protein)
- glc-4 (Glutamate-gated ChLoride channel)
- lgc-10 (Neur_chan_LBD domain-containing protein)
- lgc-11 (Neur_chan_LBD domain-containing protein)
- lgc-12 (Ligand-Gated ion Channel)
- lgc-13 (Neurotransmitter-gated ion-channel ligand-binding domain-containing protein)
- lgc-14 (Neurotransmitter-gated ion-channel ligand-binding domain-containing protein)
- lgc-15 (Neurotransmitter-gated ion-channel ligand-binding domain-containing protein)
- lgc-16 (Neurotransmitter-gated ion-channel ligand-binding domain-containing protein)
- lgc-17 (Neurotransmitter-gated ion-channel ligand-binding domain-containing protein)
- lgc-18 (Neurotransmitter-gated ion-channel ligand-binding domain-containing protein)
- lgc-19 (Neur_chan_memb domain-containing protein;Neurotransmitter-gated ion-channel ligand-binding domain-containing protein)
- lin-10 (Protein lin-10)
- ser-1 (G-protein coupled receptors family 1 profile domain-containing protein)
- ser-4 (G-protein coupled receptors family 1 profile domain-containing protein)
- ser-6 (G-protein coupled receptors family 1 profile domain-containing protein)
- ser-7 (G-protein coupled receptors family 1 profile domain-containing protein)
- tyra-3 (G-protein coupled receptors family 1 profile domain-containing protein)
- unc-17 (Vesicular acetylcholine transporter unc-17)
- unc-29 (Acetylcholine receptor subunit beta-type unc-29)
- unc-37 (Transcription factor unc-37)
- unc-38 (Acetylcholine receptor subunit alpha-type unc-38)

Gene list: ser-3
